Organism: Homo sapiens
Source: Harmonizome dataset DisGeNET Gene-Disease Associations
Set type: disease
Association: gene-disease associations curated from genetic association studies
Measurement: genetic association by data aggregation from genome-wide association and other genetic association studies

Genes (10):
BPTF C9orf72 CHMP2B FOXP2 GRN MAPT PSEN1 TMEM106B TREM2 VCP

Gene list: Grammar-Specific Speech Disorder
Link: https://www.disgenet.org/browser/0/1/0/C4024956
